GO term: response to denervation involved in regulation of muscle adaptation
Species: Macaca mulatta
Database: Gene Ontology annotations
Description: Any process that results in a change in state or activity of a cell or an organism (in terms of movement, secretion, enzyme production, gene expression, etc.) as a result of a denervation stimulus. This process occurs as part of the regulation of muscle adaptation.
Identifier: GO:0014894
Parent terms: is a response to muscle inactivity; part of regulation of muscle adaptation
Aspect: biological process
Evidence codes: IEA electronic annotation

Genes annotated directly: involved in, IEA (4):
ACTN3, FBXO32, HDAC4, MYOG
